Organism: Homo sapiens
Source: Probes & Drugs

Targets (4):
- DRD2 (dopamine receptor D2): biochemical pActivity 7.33
- HTR1A (5-hydroxytryptamine receptor 1A): biochemical pActivity 9.09
- HTR2A (5-hydroxytryptamine receptor 2A): biochemical pActivity 6.68
- DRD1 (dopamine receptor D1): biochemical pActivity 6.04

Compound: PD091609
